Organism: Candida albicans SC5314
Source: Gene Ontology annotations
Aspect: molecular function
Evidence codes: IEA electronic annotation

Genes annotated directly (1):
- CAALFM_C109470CA (uncharacterized protein): enables, IEA

Further genes annotated to more specific terms (160):
ALI1, ALR1, ATP1, ATP14, ATP16, ATP17, ATP18, ATP2, ATP20, ATP3, ATP4, ATP5, ATP6, ATP7, ATP8, ATP9, CAALFM_C104980CA, CAALFM_C106270WA, CAALFM_C108610CA, CAALFM_C109430WA, CAALFM_C110750CA, CAALFM_C113280CA, CAALFM_C113490CA, CAALFM_C202490CA, CAALFM_C204750WA,
CAALFM_C209280CA, CAALFM_C210720CA, CAALFM_C300390WA, CAALFM_C301540WA, CAALFM_C304360WA, CAALFM_C304720CA, CAALFM_C306710WA, CAALFM_C400330CA, CAALFM_C400820WA, CAALFM_C404230WA, CAALFM_C406770WA, CAALFM_C602150CA, CAALFM_C602650CA, CAALFM_C603130WA, CAALFM_C604370WA, CAALFM_C700270WA, CAALFM_C701990CA, CAALFM_C702000CA, CAALFM_C704160WA, CAALFM_CR01220WA, CAALFM_CR03730CA, CAALFM_CR06230WA, CAALFM_CR06790CA, CAALFM_CR10140WA, CAALFM_CR10770WA,
CAALFM_CR10800CA, CCC1, CCC2, CCH1, CM_00220W, CM_00230W, CM_00240W, CM_00250W, CNH1, CNT, COB, COX1, COX2, COX3a, COX3b, COX5, COX9, CRP1, CTR1, CTR2, CUP5, DAL5, DAL52, DAL7, DAL8,
DAL9, ENA2, ENA21, FESUR1, FLC2, FTH1, FTH2, FTR1, FTR2, GDT1, GEF2, HAK1, HGT1, HGT10, HGT12, HGT13, HGT14, HGT16, HGT17, HGT2, HGT3, HGT4, HGT5, HGT6, HGT7,
HGT8, HGT9, ITR1, JEN1, JEN2, KCH1, MAL31, MID1, MNR2, MRS2, MRS4, NAD1, NAD2, NAD3, NAD4, NAD4L, NAD5, NAD6, NDH51, NHX1, NUC2, NUP, PHM7, PHO89, PMA1,
PMC1, PMR1, POR1, RIP1, SEO1, SMF11, SMF12, SMF13, SMF3, SPF1, SPO75, STV1, TFP1, TNA1, TOK1, TRK1, UGA4, VCX1, VHT1, VMA10, VMA11, VMA13, VMA4, VMA5, VMA6,
VMA7, VMA8, VPH1, XUT1, YBH3, YVC1, ZRC1, ZRT101, ZRT2, ZRT3

GO term: monoatomic ion transmembrane transporter activity
Enables the transfer of an ion from one side of a membrane to the other.
Identifier: GO:0015075
Synonyms: ion transporter activity
Parent terms: is a transmembrane transporter activity
Child terms with annotated genes: monoatomic ion channel activity (30); monoatomic cation transmembrane transporter activity (155); monoatomic anion transmembrane transporter activity (23); active monoatomic ion transmembrane transporter activity (49)
